Set: Distal 22q11.2 microdeletion syndrome ORPHA:261330
Species: Homo sapiens
Database: Enrichr library Orphanet Augmented 2021
Set type: genes associated with a disease
Resource: http://www.orphadata.org/

Genes (101):
- ADD1 (adducin 1)
- AGO1 (argonaute RISC component 1)
- AP2B1 (adaptor related protein complex 2 subunit beta 1)
- ATXN1L (ataxin 1 like)
- ATXN7L3 (ataxin 7 like 3)
- ATXN7L3B (ataxin 7 like 3B)
- BAHD1 (bromo adjacent homology domain containing 1)
- BCR (BCR activator of RhoGEF and GTPase)
- BEND3P3 (BEN domain containing 3 pseudogene 3)
- BICD2 (BICD cargo adaptor 2)
- BLTP2 (bridge-like lipid transfer protein family member 2)
- BTBD2 (BTB domain containing 2)
- CAB39 (calcium binding protein 39)
- CABIN1 (calcineurin binding protein 1)
- CALM3 (calmodulin 3)
- CAMSAP1 (calmodulin regulated spectrin associated protein 1)
- CASTOR2 (cytosolic arginine sensor for mTORC1 subunit 2)
- CBL (Cbl proto-oncogene)
- CCNY (cyclin Y)
- CCSAP (centriole, cilia and spindle associated protein)
- CNOT1 (CCR4-NOT transcription complex subunit 1)
- CRKL (CRK like proto-oncogene, adaptor protein)
- DGCR2 (DiGeorge syndrome critical region gene 2)
- DIP2B (DIP2 acetate--CoA ligase B (putative))
- DIPK1B (divergent protein kinase domain 1B)
- EEF2 (eukaryotic translation elongation factor 2)
- EIF4EBP2 (eukaryotic translation initiation factor 4E binding protein 2)
- EPB41 (erythrocyte membrane protein band 4.1)
- FAM168B (family with sequence similarity 168 member B)
- FAM199X (family with sequence similarity 199, X-linked)
- FAM20B (FAM20B glycosaminoglycan xylosylkinase)
- FBXL14 (F-box and leucine rich repeat protein 14)
- FBXL19 (F-box and leucine rich repeat protein 19)
- GATAD2A (GATA zinc finger domain containing 2A)
- GIT1 (GIT ArfGAP 1)
- GNB1 (G protein subunit beta 1)
- GTF2IP4 (general transcription factor IIi pseudogene 4)
- GTPBP1 (GTP binding protein 1)
- HAPSTR1 (HUWE1 associated protein modifying stress responses)
- HIC2 (HIC ZBTB transcriptional repressor 2)
- HIPK1 (homeodomain interacting protein kinase 1)
- HIRA (histone cell cycle regulator)
- INPP4A (inositol polyphosphate-4-phosphatase type I A)
- IP6K1 (inositol hexakisphosphate kinase 1)
- KCTD2 (potassium channel tetramerization domain containing 2)
- KDM3B (lysine demethylase 3B)
- KIF3C (kinesin family member 3C)
- LDB1 (LIM domain binding 1)
- LLGL1 (LLGL scribble cell polarity complex component 1)
- LMTK2 (lemur tail kinase 2)
- MAPK1 (mitogen-activated protein kinase 1)
- MFN2 (mitofusin 2)
- MIB1 (MIB E3 ubiquitin protein ligase 1)
- MSL1 (MSL complex subunit 1)
- MTMR3 (myotubularin related protein 3)
- MTPN (myotrophin)
- NR2C2 (nuclear receptor subfamily 2 group C member 2)
- NUDT3 (nudix hydrolase 3)
- PI4KA (phosphatidylinositol 4-kinase alpha)
- PIP4K2B (phosphatidylinositol-5-phosphate 4-kinase type 2 beta)
- POGK (pogo transposable element derived with KRAB domain)
- PPM1F (protein phosphatase, Mg2+/Mn2+ dependent 1F)
- PPP3R1 (protein phosphatase 3 regulatory subunit B, alpha)
- PRPF8 (pre-mRNA processing factor 8)
- PRRC2B (proline rich coiled-coil 2B)
- PTPRA (protein tyrosine phosphatase receptor type A)
- RALGAPB (Ral GTPase activating protein non-catalytic subunit beta)
- RAP2A (RAP2A, member of RAS oncogene family)
- RIMS3 (regulating synaptic membrane exocytosis 3)
- RMND5A (required for meiotic nuclear division 5 homolog A)
- RNF40 (ring finger protein 40)
- RTL10 (retrotransposon Gag like 10)
- SBF1 (SET binding factor 1)
- SEPTIN5 (septin 5)
- SLC35E2B (solute carrier family 35 member E2B)
- SOCS7 (suppressor of cytokine signaling 7)
- SREBF2 (sterol regulatory element binding transcription factor 2)
- STMN3 (stathmin 3)
- STRN (striatin)
- STRN4 (striatin 4)
- TAOK2 (TAO kinase 2)
- TBC1D14 (TBC1 domain family member 14)
- TCF20 (transcription factor 20)
- TMCC2 (transmembrane and coiled-coil domain family 2)
- TOP2B (DNA topoisomerase II beta)
- TRAPPC10 (trafficking protein particle complex subunit 10)
- UBE2O (ubiquitin conjugating enzyme E2 O)
- UBXN7 (UBX domain protein 7)
- UNC119B (unc-119 lipid binding chaperone B)
- UPF1 (UPF1 RNA helicase and ATPase)
- USP20 (ubiquitin specific peptidase 20)
- USP22 (ubiquitin specific peptidase 22)
- VPS26B (VPS26 retromer complex component B)
- WDR82 (WD repeat domain 82)
- WRNIP1 (WRN helicase interacting protein 1)
- XPO6 (exportin 6)
- XPO7 (exportin 7)
- ZBED4 (zinc finger BED-type containing 4)
- ZBTB34 (zinc finger and BTB domain containing 34)
- ZNF609 (zinc finger protein 609)
- ZNF74 (zinc finger protein 74)
